GO Biological Process Annotations 2025
Organism: Homo sapiens
Source: Harmonizome
curated annotations of genes with biological processes

ribonucleoside diphosphate biosynthetic process: AK4
  The chemical reactions and pathways resulting in the formation of a ribonucleoside diphosphate, a compound consisting of a nucleobase linked to a ribose sugar esterified with diphosphate on the sugar. (Gene Ontology, GO_0009188)
UTP catabolic process: ENTPD7
negative regulation of eosinophil extravasation: PTGER4
  Any process that stops, prevents or reduces the frequency, rate or extent of eosinophil extravasation. (Gene Ontology, GO_2000420)
arginyl-tRNA aminoacylation: RARS1, RARS2
  The process of coupling arginine to arginyl-tRNA, catalyzed by arginyl-tRNA synthetase. In tRNA aminoacylation, the amino acid is first activated by linkage to AMP and then transferred to either the 2'- or the 3'-hydroxyl group of the 3'-adenosine residue of the tRNA. (Gene Ontology, GO_0006420)
hypoxanthine biosynthetic process: ADA, HPRT1, PRPS1L1
  The chemical reactions and pathways resulting in the formation of hypoxanthine, 6-hydroxy purine, an intermediate in the degradation of adenylate. Its ribonucleoside is known as inosine and its ribonucleotide as inosinate. (Gene Ontology, GO_0046101)
endocardial cushion cell differentiation: ACVR1, JAG1
cranial ganglion development: SIX4
  The process whose specific outcome is the progression of a cranial ganglion over time, from its formation to the mature structure. (Gene Ontology, GO_0061550)
anastral spindle assembly: NUMA1
hormone-mediated apoptotic signaling pathway: PTRH2, SST, SSTR3
  A series of molecular signals mediated by the detection of a hormone, and which triggers the apoptotic signaling pathway in a cell. The pathway starts with reception of a hormone signal, and ends when the execution phase of apoptosis is triggered. (Gene Ontology, GO_0008628)
glomerular endothelium development: CD34, PECAM1
  The process whose specific outcome is the progression of the glomerular endothelium over time, from its formation to the mature structure. The glomerular endothelium is an epithelial tissue that covers the internal surfaces of the glomerulus. (Gene Ontology, GO_0072011)
cellular response to ergosterol: DYNAP
  Any process that results in a change in state or activity of a cell (in terms of movement, secretion, enzyme production, gene expression, etc.) as a result of an ergosterol stimulus. (Gene Ontology, GO_1901625)
renal D-glucose absorption: HNF1A, SLC5A1, SLC5A2
regulation of arginine metabolic process: CLN3, LDLR, SLC7A7
  Any process that modulates the frequency, rate or extent of the chemical reactions and pathways involving arginine, 2-amino-5-(carbamimidamido)pentanoic acid. (Gene Ontology, GO_0000821)
RNA decapping: DCP1A, DCPS, DXO, NUDT12, NUDT16, NUDT3
negative regulation of T cell migration: APOD, CD200, CD200R1, CD69, LRCH1, RIPOR2
  Any process that stops, prevents or reduces the frequency, rate or extent of T cell migration. (Gene Ontology, GO_2000405)
response to heparin: EGR1, GPIHBP1, SLIT2, SOX9
  Any process that results in a change in state or activity of a cell or an organism (in terms of movement, secretion, enzyme production, gene expression, etc.) as a result of a heparin stimulus. (Gene Ontology, GO_0071503)
tricuspid valve development: ADAMTS19, BMPR1A, BMPR2, HEY2, TBX20, TGFBR2
  The progression of the tricuspid valve over time, from its formation to the mature structure. (Gene Ontology, GO_0003175)
homogentisate catabolic process: FAH
axo-dendritic transport: APBA1, APP, DCTN1, MAPT, SPG11, TMEM230
stilbene metabolic process: EPHX2
  The chemical reactions and pathways involving stilbenes, a class of polyketides formed from a molecule of cinnamic acid and three molecules of malonyl-CoA. (Gene Ontology, GO_0009810)
polyadenylation-dependent ncRNA catabolic process: TENT4A, TENT4B
  The chemical reactions and pathways resulting in the breakdown of a noncoding RNA (ncRNA) molecule, initiated by the enzymatic addition of a sequence of adenylyl residues (polyadenylation) at the 3' end the target ncRNA. (Gene Ontology, GO_0043634)
synaptic vesicle coating: AP3B2, AP3D1, AP3M2, AP3S1, AP3S2
cold-induced thermogenesis: CLSTN3
erythropoietin-mediated signaling pathway: EPOR, EPX, JAK2, KIT, RHEX, STAT5B
  A series of molecular signals initiated by the binding of erythropoietin (EPO) to the erythropoietin receptor (EPO-R) on the surface of a cell, and ending with regulation of a downstream cellular process, e.g. transcription. (Gene Ontology, GO_0038162)
N-terminal protein amino acid methylation: NTMT1, NTMT2
  The methylation of the N-terminal amino acid of a protein. (Gene Ontology, GO_0006480)
phosphocreatine metabolic process: CKB, CKM, CKMT1A, CKMT2
  The chemical reactions and pathways involving phosphocreatine, a phosphagen of creatine present in high concentration in striated muscle which is synthesized and broken down by creatine phosphokinase to buffer ATP concentration. It acts as an immediate energy reserve for muscle. (Gene Ontology, GO_0006603)
regulation of ubiquitin-specific protease activity: ATP13A2, TANK, UBXN1
  Any process that modulates the frequency, rate or extent of regulation of ubiquitin-specific protease activity (deubiquitinase) activity. (Gene Ontology, GO_2000152)
regulation of monocyte aggregation: CD44, HAS2, NR4A3
  Any process that modulates the frequency, rate or extent of monocyte aggregation. (Gene Ontology, GO_1900623)
ERBB3 signaling pathway: MYOC, NRG1
  A series of molecular signals initiated by binding of a ligand to the tyrosine kinase receptor ERBB3 on the surface of a cell. The pathway ends with regulation of a downstream cellular process, e.g. transcription. ERBB3 receptors have impaired kinase activity and rely on the kinase activity of the heterodimer partner for activation and signal transmission. (Gene Ontology, GO_0038129)
cell-cell signaling involved in cardiac conduction: CACNA1G, CASQ2, RYR2
  Any process that mediates the transfer of information from one cell to another and contributes to the heart process that regulates cardiac muscle contraction; beginning with the generation of an action potential in the sinoatrial node and ending with regulation of contraction of the myocardium. (Gene Ontology, GO_0086019)
